Protein Synthesis: Serine
Mus musculus, PathWhiz, Enrichment Map gene sets

Identifier: PW120517
Note: members projected from human orthologs

Genes (36):
Rps21, Rpsa, Rpl24, Rpl17, Rps15a, Rps18, Rpl7, Rpl26, Rpl13a, Rpl22, Rpl37, Rps19, Rps4x, Rpl18a, Rpl4, Rps27, Rps10, Rps9, Rpl18, Rps3, Rps7, Rps14, Rpl19, Rack1, Rps11,
Rps26, Rpl32, Sars1, Rps5, Rplp1, Rpl11, Rps25, Rpl39, Rpl23, Rplp2, Rps16
